Gene list: Distended Urinary Bladder MP:0000539
Species: Mus musculus
Database: Enrichr library MGI Mammalian Phenotype Level 4 2024
Set type: genes associated with a phenotype
Resource: http://www.informatics.jax.org/

Genes (22):
Dhcr7, Neu1, TP63, Dmtf1, Ids, Hpse2, Chrna3, Myl9, Myh11, Aga, Nmnat2, Uox, Mcoln1, Myocd, Chrm3, Gstk1, Actg2, Cacna2d1, Htr3a, Ar, Dis3l2, Sgsh
